# glioma pathway

Organism: Rattus norvegicus
Source: Rat Genome Database Pathway Ontology annotations
Evidence codes: IEA electronic annotation

Gliomas are tumors of the brain categorized by the type of cell they are associated with, their location and grade. Several pathways appear to be deregulated via amplifications, overexpression, mutations or loss.

Genes annotated directly: IEA from KEGG (61):
- Akt1 (AKT serine/threonine kinase 1)
- Akt2 (AKT serine/threonine kinase 2)
- Akt3 (AKT serine/threonine kinase 3)
- Braf (B-Raf proto-oncogene, serine/threonine kinase)
- Calm1 (calmodulin 1)
- Calm2 (calmodulin 2)
- Calm3 (calmodulin 3)
- Calml3 (calmodulin-like 3)
- Calml5 (calmodulin-like 5)
- Camk2a (calcium/calmodulin-dependent protein kinase II alpha)
- Camk2b (calcium/calmodulin-dependent protein kinase II beta)
- Camk2d (calcium/calmodulin-dependent protein kinase II delta)
- Camk2g (calcium/calmodulin-dependent protein kinase II gamma)
- Ccnd1 (cyclin D1)
- Cdk4 (cyclin-dependent kinase 4)
- Cdk6 (cyclin-dependent kinase 6)
- Cdkn1a (cyclin-dependent kinase inhibitor 1A)
- Cdkn2a (cyclin-dependent kinase inhibitor 2A)
- E2f1 (E2F transcription factor 1)
- E2f3 (E2F transcription factor 3)
- Egf (epidermal growth factor)
- Egfr (epidermal growth factor receptor)
- Grb2 (growth factor receptor bound protein 2)
- Hras (HRas proto-oncogene, GTPase)
- Igf1 (insulin-like growth factor 1)
- Igf1r (insulin-like growth factor 1 receptor)
- Kras (KRAS proto-oncogene, GTPase)
- Map2k1 (mitogen activated protein kinase kinase 1)
- Map2k2 (mitogen activated protein kinase kinase 2)
- Mapk1 (mitogen activated protein kinase 1)
- Mapk3 (mitogen activated protein kinase 3)
- Mdm2 (MDM2 proto-oncogene)
- Mtor (mechanistic target of rapamycin kinase)
- Nras (NRAS proto-oncogene, GTPase)
- Pdgfa (platelet derived growth factor subunit A)
- Pdgfb (platelet derived growth factor subunit B)
- Pdgfra (platelet derived growth factor receptor alpha)
- Pdgfrb (platelet derived growth factor receptor beta)
- Pik3ca (phosphatidylinositol-4,5-bisphosphate 3-kinase, catalytic subunit alpha)
- Pik3cb (phosphatidylinositol-4,5-bisphosphate 3-kinase, catalytic subunit beta)
- Pik3cd (phosphatidylinositol-4,5-bisphosphate 3-kinase, catalytic subunit delta)
- Pik3r1 (phosphoinositide-3-kinase regulatory subunit 1)
- Pik3r2 (phosphoinositide-3-kinase regulatory subunit 2)
- Pik3r3 (phosphoinositide-3-kinase regulatory subunit 3)
- Pik3r5 (phosphoinositide-3-kinase, regulatory subunit 5)
- Plcg1 (phospholipase C, gamma 1)
- Plcg2 (phospholipase C, gamma 2)
- Prkca (protein kinase C, alpha)
- Prkcb (protein kinase C, beta)
- Prkcg (protein kinase C, gamma)
- Pten (phosphatase and tensin homolog)
- Raf1 (Raf-1 proto-oncogene, serine/threonine kinase)
- Rb1 (RB transcriptional corepressor 1)
- Shc1 (SHC adaptor protein 1)
- Shc2 (SHC adaptor protein 2)
- Shc3 (SHC adaptor protein 3)
- Shc4 (SHC adaptor protein 4)
- Sos1 (SOS Ras/Rac guanine nucleotide exchange factor 1)
- Sos2 (SOS Ras/Rho guanine nucleotide exchange factor 2)
- Tgfa (transforming growth factor alpha)
- Tp53 (tumor protein p53)

Identifier: PW:0000711
Parent terms: is a nervous system and nerve tissue cancer pathway
